Organism: Caenorhabditis elegans
Source: Alliance of Genome Resources curated wild-type expression
Further genes annotated only to more specific terms: 1106

Genes expressed here (81):
- aha-1 (Aryl hydrocarbon receptor nuclear translocator homolog): (L4 larva Ce, in situ reporter) PMID:22901814
- cah-1 (Alpha-carbonic anhydrase domain-containing protein;Putative carbonic anhydrase-like protein 1): (Nematoda Life Stage, in situ reporter) PMID:21435556
- attf-4 (AT hook-containing protein attf-4): (adult Ce, in situ reporter) PMID:22901814
- mbl-1 (Muscleblind-like protein): (Nematoda Life Stage, expression assay) PMID:38134228
- unc-7 (Innexin;Innexin unc-7): (Nematoda Life Stage, in situ reporter) PMID:26156999
- lir-2 (C2H2-type domain-containing protein): (L3 larva Ce, in situ reporter) PMID:22901814
- hrpc-1 (RRM domain-containing protein): (adult hermaphrodite Ce, in situ reporter) PMID:22901814
- ceh-82 (Homeobox domain-containing protein): (L1 larva Ce, in situ reporter) PMID:22901814
- M04F3.5 (IMD domain-containing protein): (adult hermaphrodite Ce, in situ reporter) PMID:22901814
- skn-1 (BZIP domain-containing protein;Protein skinhead-1): (L2 larva Ce, in situ reporter) PMID:22901814
- unc-53 (Adapter protein unc-53;Calponin-homology (CH) domain-containing protein): (Nematoda Life Stage, in situ reporter) PMID:12091307
- clk-2 (Telomere length regulation protein clk-2): (Nematoda Life Stage, in situ reporter) PMID:11641227
- plr-1 (putative E3 ubiquitin-protein ligase plr-1): (Nematoda Life Stage, in situ reporter) PMID:25448694
- sel-2 (Putative neurobeachin homolog): (Nematoda Life Stage, in situ reporter) PMID:11997343
- pamn-1 (putative peptidylglycine alpha-hydroxylating monooxygenase): (Nematoda Life Stage, in situ reporter) PMID:29487130
- sng-1 (Synaptogyrin homolog 1): (Nematoda Life Stage, in situ reporter) PMID:11514616
- daf-4 (Cell surface receptor daf-4;Serine/threonine-protein kinase receptor;receptor protein serine/threonine kinase): (Nematoda Life Stage, in situ reporter) PMID:10887089
- sta-1 (Signal transducer and activator of transcription 1): (Nematoda Life Stage, immunohistochemistry) PMID:16873887
- mef-2 (MEF2 transcription factor homolog): (L1 larva Ce, in situ reporter) PMID:22901814
- F59G1.4 (LisH domain-containing protein;VQ domain-containing protein): (Nematoda Life Stage, in situ reporter) PMID:17174523
- acy-2 (adenylate cyclase): (Nematoda Life Stage, in situ reporter) PMID:9724641
- mep-1 (MOG interacting and ectopic P-granules protein 1): (L2 larva Ce, in situ reporter) PMID:22901814
- mab-9 (T-box protein 12): (Nematoda Life Stage, in situ reporter) PMID:10716947
- eor-1 (C2H2-type domain-containing protein;Zinc finger protein): (L3 larva Ce, in situ reporter) PMID:22901814
- adt-1 (A disintegrin and metalloproteinase with thrombospondin motifs adt-1;Peptidase M12B domain-containing protein): (Nematoda Life Stage, in situ reporter) PMID:11796737
- arrd-6 (Arrestin C-terminal-like domain-containing protein): (Nematoda Life Stage, in situ reporter) PMID:11997343
- klp-4 (Kinesin motor domain-containing protein): (adult Ce, in situ reporter) PMID:22901814
- unc-42 (Homeobox protein unc-42): (L2 larva Ce, in situ reporter) PMID:22901814
- pmk-2 (Mitogen-activated protein kinase pmk-2;mitogen-activated protein kinase): (Nematoda Life Stage, in situ reporter) PMID:25671546
- alr-1 (Homeobox ARX homolog alr-1): (L3 larva Ce, in situ reporter) PMID:22901814
- lin-13 (Zinc finger protein lin-13): (adult Ce, in situ reporter) PMID:22901814
- ztf-7 (Zinc finger protein ztf-7): (L4 larva Ce, in situ reporter) PMID:22901814
- lin-15B (Protein lin-15B): (L1 larva Ce, in situ reporter) PMID:22901814
- golg-2 (Golgin subfamily A conserved domain-containing protein): (Nematoda Life Stage, in situ reporter) PMID:24098140
- fos-1 (Transcription factor fos-1): (L3 larva Ce, in situ reporter) PMID:22901814
- unc-69 (Short coiled-coil protein;Short coiled-coil protein homolog): (Nematoda Life Stage, in situ reporter) PMID:16725058
- vrk-1 (Serine/threonine-protein kinase VRK1): (Nematoda Life Stage, in situ reporter) PMID:17174523
- hid-1 (Protein HID1): (Nematoda Life Stage, in situ reporter) PMID:11997343
- gly-12 (Alpha-1,3-mannosyl-glycoprotein 2-beta-N-acetylglucosaminyltransferase): (Nematoda Life Stage, in situ reporter) PMID:9867843
- rig-6 (Contactin rig-6): (Nematoda Life Stage, in situ reporter) PMID:23123963
- cdc-25.4 (M-phase inducer phosphatase): (Nematoda Life Stage, in situ reporter) PMID:27770028
- fkh-10 (Fork-head domain-containing protein): (L2 larva Ce, in situ reporter) PMID:22901814
- nnt-1 (NAD(P) transhydrogenase, mitochondrial): (Nematoda Life Stage, in situ reporter) PMID:12223207
- isw-1 (Chromatin-remodeling complex ATPase chain isw-1): (adult hermaphrodite Ce, in situ reporter) PMID:22901814
- paqr-2 (Adiponectin receptor protein): (Nematoda Life Stage, in situ reporter) PMID:21712952
- cec-1 (Chromo domain-containing protein cec-1): (adult Ce, in situ reporter) PMID:22901814
- ces-1 (C2H2-type domain-containing protein): (L2 larva Ce, in situ reporter) PMID:22901814; (L1 larva Ce, in situ reporter) PMID:22901814
- ceh-24 (Homeobox protein ceh-24): (Nematoda Life Stage, in situ reporter) PMID:22901814
- clh-1 (CBS domain-containing protein): (Nematoda Life Stage, in situ reporter) PMID:26674864; (Nematoda Life Stage, in situ reporter) PMID:11078724
- daf-5 (Ski protein homolog): (Nematoda Life Stage, in situ reporter) PMID:14681186
- shk-1 (Potassium voltage-gated channel protein shk-1): (Nematoda Life Stage, in situ reporter) PMID:16899454
- dpl-1 (Transcription factor dpl-1): (L4 larva Ce, in situ reporter) PMID:22901814; (L1 larva Ce, in situ reporter) PMID:22901814
- nhr-6 (Nuclear hormone receptor family member nhr-6): (L3 larva Ce, in situ reporter) PMID:22901814
- nhr-12 (Nuclear hormone receptor family member nhr-12;Nuclear receptor): (L2 larva Ce, in situ reporter) PMID:22901814
- pgal-1 (putative peptidyl-alpha-hydroxyglycine alpha-amidating lyase pgal-1): (Nematoda Life Stage, in situ reporter) PMID:29487130
- clh-2 (Chloride channel protein): (Nematoda Life Stage, in situ reporter) PMID:11078724
- acy-1 (adenylate cyclase): (Nematoda Life Stage, in situ reporter) PMID:9724641
- nhr-237 (NR LBD domain-containing protein): (adult hermaphrodite Ce, in situ reporter) PMID:22901814; (L3 larva Ce, in situ reporter) PMID:22901814
- daf-1 (Cell surface receptor daf-1): (Nematoda Life Stage, in situ reporter) PMID:10887089
- mdf-1 (uncharacterized protein): (larva Ce, in situ reporter) PMID:22901814
- fozi-1 (Formin-homology and zinc finger domains protein 1): (Nematoda Life Stage, in situ reporter) PMID:7581455
- gly-13 (Putative alpha-1,3-mannosyl-glycoprotein 2-beta-N-acetylglucosaminyltransferase): (Nematoda Life Stage, in situ reporter) PMID:9867843
- cysl-1 (Cysteine synthase 1): (Nematoda Life Stage, in situ reporter) PMID:22405203
- ceh-9 (Homeobox protein ceh-9): (L2 larva Ce, in situ reporter) PMID:22901814
- ZK643.5 (uncharacterized protein): (Nematoda Life Stage, in situ reporter) PMID:7581455
- F16B12.6 (DUF7747 domain-containing protein): (L3 larva Ce, in situ reporter) PMID:22901814
- snrp-200 (U5 small nuclear ribonucleoprotein 200 kDa helicase): (Nematoda Life Stage, in situ reporter) PMID:11997343
- crh-1 (CREB homolog crh-1): (Nematoda Life Stage, RNA in situ) PMID:27720609
- vps-35 (Vacuolar protein sorting-associated protein 35): (Nematoda Life Stage, in situ reporter) PMID:17174523
- ham-1 (Stork-head box protein ham-1): (L3 larva Ce, in situ reporter) PMID:22901814
- daf-12 (Nuclear hormone receptor HR3;Nuclear hormone receptor family member daf-12): (adult Ce, in situ reporter) PMID:22901814
- nhr-11 (NR LBD domain-containing protein;Nuclear hormone receptor family member nhr-11): (L2 larva Ce, in situ reporter) PMID:22901814
- ptp-2 (Tyrosine-protein phosphatase non-receptor type ptp-2): (Nematoda Life Stage, in situ reporter) PMID:17174523
- rimb-1 (Variant SH3 domain protein): (Nematoda Life Stage, in situ reporter) PMID:31530643
- dgk-3 (putative diacylglycerol kinase 3): (Nematoda Life Stage, in situ reporter) PMID:7581455
- egl-44 (TEA domain-containing protein;Transcription enhancer factor-like protein egl-44): (Nematoda Life Stage, in situ reporter) PMID:11274062
- pghm-1 (putative peptidylglycine alpha-hydroxylating monooxygenase 1): (Nematoda Life Stage, in situ reporter) PMID:29487130
- sam-10 (Single-stranded DNA-binding protein homolog sam-10): (Nematoda Life Stage, in situ reporter) PMID:21115607
- ric-19 (Resistance to inhibitors of cholinesterase protein 19): (Nematoda Life Stage, in situ reporter) PMID:11029035; (Nematoda Life Stage, in situ reporter) PMID:12885562
- let-418 (Protein let-418): (L2 larva Ce, in situ reporter) PMID:22901814
- ceh-57 (Homeobox domain-containing protein): (adult Ce, in situ reporter) PMID:22901814; (L2 larva Ce, in situ reporter) PMID:22901814

Structure: head ganglion
ganglion in the head.
Identifier: WBbt:0005135
Parent terms: is a ganglion; part of head
Child terms with annotated genes: lateral ganglion (864); dorsal ganglion (201); ventral ganglion (336); anterior ganglion (393)
